Disease: developmental and epileptic encephalopathy 93
Species: Rattus norvegicus
Database: Alliance of Genome Resources disease annotations
Description: A developmental and epileptic encephalopathy characterized by delayed psychomotor development, early-onset refractory seizures, and impaired intellectual development that has material basis in heterozygous mutation in the ATP6V1A gene on chromosome 3q13.31.
Identifier: DOID:0112275
Synonyms: DEE93; IECEE3; infantile or early childhood epileptic encephalopathy 3
Parent terms: is a autosomal dominant disease; is a developmental and epileptic encephalopathy
Evidence codes: IEA electronic annotation

Associated genes (1):
- Atp6v1a (ATPase H+ transporting V1 subunit A): implicated via orthology, IEA based on ATP6V1A (Hsa)
